# integrin alphaE-beta7 complex

Organism: Canis lupus familiaris
Source: Gene Ontology annotations
Aspect: cellular component
Evidence codes: IEA electronic annotation

An integrin complex that comprises one alphaE subunit and one beta7 subunit.

Genes annotated directly (2):
- ITGB7 (integrin subunit beta 7): part of, IEA
- ITGAE (integrin subunit alpha E): part of, IEA

Identifier: GO:0034691
Parent terms: is a integrin complex
